GO term: tRNA (guanine(46)-N7)-methyltransferase activity
Species: Xenopus tropicalis
Database: Gene Ontology annotations
Description: Catalysis of the reaction: guanosine46 in tRNA + S-adenosyl-L-methionine = N7-methylguanosine46 in tRNA + S-adenosyl-L-homocysteine.
Identifier: GO:0008176
Synonyms: tRNA (guanine(46)-N7-)-methyltransferase activity; tRNA (guanosine(46)-N(7))-methyltransferase activity; tRNA (guanosine(46)-N7)-methyltransferase activity; tRNA (guanosine(46)-N7-)-methyltransferase activity
Parent terms: is a tRNA (guanine) methyltransferase activity
Aspect: molecular function
Evidence codes: IBA biological aspect of ancestor; IEA electronic annotation; ISS sequence or structural similarity

Genes annotated directly (2):
- mettl1-B: enables, IBA
- mettl1 (methyltransferase 1, tRNA methylguanosine): enables, IEA; ISS; IBA
